Organism: Danio rerio
Source: Alliance of Genome Resources disease annotations
Evidence codes: IEA electronic annotation

Associated genes (1):
- tshr (thyroid stimulating hormone receptor): implicated via orthology, IEA based on TSHR (Hsa)

Disease: familial gestational hyperthyroidism
A hyperthyroidism that is characterized by promiscuous stimulation of the thyrotropin receptor by the excess chorionic gonadotropin and that has material basis in heterozygous mutation in the gene encoding the thyroid-stimulating hormone receptor (TSHR) on chromosome 14q31.
Identifier: DOID:0081102
Parent terms: is a autosomal dominant disease; is a hyperthyroidism; is a Pregnancy Complications
